Set: TG(22:5(4Z,7Z,10Z,13Z,16Z)/18:3(9Z,12Z,15Z)/18:3(9Z,12Z,15Z))
Species: Homo sapiens
Database: Harmonizome dataset HMDB Metabolites of Enzymes
Link: http://www.hmdb.ca/metabolites/HMDB55094
Set type: metabolite
Association: protein-metabolite associations by manual literature curation
Measurement: association by literature curation

Genes (34):
- DGAT2 (diacylglycerol O-acyltransferase 2)
- APOB (apolipoprotein B)
- PNLIPRP1 (pancreatic lipase related protein 1)
- MTTP (microsomal triglyceride transfer protein)
- CPT1A (carnitine palmitoyltransferase 1A)
- DGAT1 (diacylglycerol O-acyltransferase 1)
- APOE (apolipoprotein E)
- APOA5 (apolipoprotein A5)
- LIPC (lipase C, hepatic type)
- APOC3 (apolipoprotein C3)
- CPT2 (carnitine palmitoyltransferase 2)
- MGLL (monoglyceride lipase)
- CETP (cholesteryl ester transfer protein)
- APOA4 (apolipoprotein A4)
- LIPE (lipase E, hormone sensitive type)
- PNLIPRP2 (pancreatic lipase related protein 2 (gene/pseudogene))
- LIPG (lipase G, endothelial type)
- CPT1B (carnitine palmitoyltransferase 1B)
- LPL (lipoprotein lipase)
- LIPA (lipase A, lysosomal acid type)
- PNPLA3 (patatin like domain 3, 1-acylglycerol-3-phosphate O-acyltransferase)
- CES1 (carboxylesterase 1)
- MOGAT3 (monoacylglycerol O-acyltransferase 3)
- PNLIP (pancreatic lipase)
- CEL (carboxyl ester lipase)
- APOA1 (apolipoprotein A1)
- MOGAT1 (monoacylglycerol O-acyltransferase 1)
- MOGAT2 (monoacylglycerol O-acyltransferase 2)
- CD36 (CD36 molecule (CD36 blood group))
- P4HB (prolyl 4-hydroxylase subunit beta)
- LIPF (lipase F, gastric type)
- PLB1 (phospholipase B1)
- PNPLA4 (patatin like domain 4, phospholipase and triacylglycerol lipase)
- SLC27A1 (solute carrier family 27 member 1)
